Organism: Homo sapiens
Source: Enrichr library Tabula Sapiens
Set type: marker genes of a cell type
Resource: https://tabula-sapiens-portal.ds.czbiohub.org/

Genes (100):
ACTG1 APOD B2M C1R C1S C3 CCDC80 CD63 CEBPD COL1A1 COL1A2 COL3A1 COL6A2 CST3 DCN EEF1A1 EFEMP1 FBLN1 FOS FTH1 FTL GAPDH GSN H3-3B IFITM3
IGFBP4 JUN JUND MGP MT-ATP6 MT-CO1 MT-CO2 MT-CO3 MT-CYB MT-ND1 MT-ND2 MT-ND3 MT-ND4 MT1X MT2A NNMT PLA2G2A PTMA RARRES1 RPL11 RPL12 RPL13A RPL14 RPL18A RPL19
RPL21 RPL23A RPL26 RPL28 RPL29 RPL3 RPL30 RPL32 RPL34 RPL35A RPL36 RPL37 RPL37A RPL39 RPL41 RPL5 RPL6 RPL7A RPL8 RPL9 RPLP0 RPLP1 RPLP2 RPS13 RPS14
RPS15 RPS15A RPS18 RPS19 RPS2 RPS23 RPS24 RPS27 RPS27A RPS28 RPS29 RPS3 RPS3A RPS4X RPS5 RPS6 RPS8 S100A10 S100A11 S100A6 TIMP1 TMSB10 TPT1 VIM ZFP36

Gene list: Trachea-fibroblast
